Organism: Xenopus laevis
Source: Alliance of Genome Resources disease annotations
Evidence codes: IEA electronic annotation

Associated genes (2):
- calm1.L (calmodulin 1 (phosphorylase kinase, delta) homeolog L): implicated via orthology, IEA based on CALM1 (Hsa)
- calm1.S (calmodulin 1 (phosphorylase kinase, delta) homeolog S): implicated via orthology, IEA based on CALM1 (Hsa)

Disease: long QT syndrome 14
A long QT syndrome that has material basis in dominant inheritance of mutation in the CALM1 gene on chromosome 14q32.11.
Identifier: DOID:0110655
Synonyms: LQT14
Parent terms: is a autosomal dominant disease; is a long QT syndrome
